L-isoleucine transmembrane transporter activity
Sus scrofa, Gene Ontology annotations

Enables the transfer of L-isoleucine from one side of a membrane to the other. L-isoleucine is (2R*,3R*)-2-amino-3-methylpentanoic acid.

Identifier: GO:0015188
Parent terms: is a neutral L-amino acid transmembrane transporter activity; is a L-amino acid transmembrane transporter activity; is a branched-chain amino acid transmembrane transporter activity
Aspect: molecular function
Evidence codes: IEA electronic annotation

Genes annotated directly (1):
- SLC43A1 (solute carrier family 43 member 1): enables, IEA
